Organism: Homo sapiens
Source: miEAA, NPInter mature

microRNAs (2):
hsa-miR-212-5p, hsa-miR-132-3p

microRNA set: NONHSAG045271
